Organism: Canis lupus familiaris
Source: Gene Ontology annotations
Aspect: biological process
Evidence codes: IBA biological aspect of ancestor; IEA electronic annotation

Genes annotated directly (4):
- CD74 (CD74 molecule): involved in, IEA
- GAS6 (growth arrest specific 6): involved in, IEA
- TRIM44 (tripartite motif containing 44): involved in, IEA
- TSLP (thymic stromal lymphopoietin): involved in, IBA; IEA

Further genes annotated to more specific terms (24):
A0A8I3N543, ADAM10, CSF1, FADD, GFI1, IKBKE, MAVS, MMP8, NLRC5, NLRP6, PARP14, PARP9, PRKN, RIPK1, TICAM2, TRAF2, TRIM32, TRIM41, TRIM56, TRIM6, TXK, UBE2K, WNT5A, ZBP1

GO term: positive regulation of cytokine-mediated signaling pathway
Any process that activates or increases the frequency, rate or extent of a cytokine mediated signaling pathway.
Identifier: GO:0001961
Synonyms: positive regulation of cytokine and chemokine mediated signaling pathway; positive regulation of cytokine mediated signaling pathway; positive regulation of cytokine mediated signalling pathway; up regulation of cytokine mediated signaling pathway; up-regulation of cytokine mediated signaling pathway; upregulation of cytokine mediated signaling pathway
Parent terms: is a regulation of cytokine-mediated signaling pathway; is a positive regulation of signal transduction; is a positive regulation of response to cytokine stimulus
Regulates: positively regulates cytokine-mediated signaling pathway
Child terms with annotated genes: positive regulation of type II interferon-mediated signaling pathway (3); positive regulation of type I interferon-mediated signaling pathway (10); positive regulation of interleukin-6-mediated signaling pathway (2); positive regulation of interleukin-4-mediated signaling pathway (1); positive regulation of macrophage colony-stimulating factor signaling pathway (1); positive regulation of tumor necrosis factor-mediated signaling pathway (7); positive regulation of interleukin-18-mediated signaling pathway (2)
